microRNA set: Drug metabolism - cytochrome P450
Species: Homo sapiens
Database: miEAA, miRPathDB KEGG mature

microRNAs (7):
hsa-miR-597-3p, hsa-miR-4645-3p, hsa-miR-152-5p, hsa-miR-548u, hsa-miR-376c-3p, hsa-miR-182-3p, hsa-miR-1287-3p
